Organism: Homo sapiens
Source: Enrichr library Rummagene kinases
Set type: gene sets mined from supplementary tables of open-access papers
Resource: https://rummagene.com/

Genes (48):
ATP2A1 ATOH1 ATP7B ATP11B ATXN2L ATP11A ATP5F1C ATP2A2 ATP2C1 ATP13A4 ATP6V0B ATP5PF ATP5MC2 ATP13A2 ATRX ATP2A3 ATP6V0E1 ATP6V1B1 ATP8B1 ATP10A ATMIN ATN1 ATP6V1G2 ATP1B2 AUTS2
ATP5IF1 ATR ATRIP ATP5PO AVEN ATP1A1 ATP6V0A4 ATP10B ATOH8 ATP1A2 ATP6V1E2 ATP6V0D1 ATP5PB ATP13A3 ATP6V1E1 ATXN1 ATP6V1C1 DPH6 ATP6V0A2 ATP6V1F MT-ATP6 ATP6V1C2 AUH

Set: PMC4060771-170289.f1.pdf-132-ATM ATM
Study: PMC4060771
